# clathrin heavy chain binding

Organism: Danio rerio
Source: Gene Ontology annotations
Aspect: molecular function
Evidence codes: IBA biological aspect of ancestor

Binding to a clathrin heavy chain.

Genes annotated directly (2):
- gpr107 (G protein-coupled receptor 107): enables, IBA
- picalmb (phosphatidylinositol binding clathrin assembly protein b): enables, IBA

Identifier: GO:0032050
Parent terms: is a clathrin binding
